GO term: histone H3R2 methyltransferase activity
Species: Arabidopsis thaliana
Database: Gene Ontology annotations
Description: Catalysis of the reaction: S-adenosyl-L-methionine + (histone H3)-arginine (position 2) = S-adenosyl-L-homocysteine + (histone H3)-N-methyl-arginine (position 2). This reaction is the addition of a methyl group to the arginine residue at position 2 of histone H3.
Identifier: GO:0070611
Synonyms: histone H3R2 arginine methyltransferase activity; histone methylase activity (H3-R2 specific); histone methyltransferase activity (H3-R2 specific); histone-arginine N-methyltransferase activity (H3-R2 specific); histone-H3R2 methyltransferase activity
Parent terms: is a protein-arginine N-methyltransferase activity; is a histone H3 methyltransferase activity
Aspect: molecular function
Evidence codes: IBA biological aspect of ancestor; IDA direct assay; IEA electronic annotation

Genes annotated directly (2):
- PRMT4A (protein arginine methyltransferase 4A): enables, IDA PMID:18660432; IBA; IEA
- PRMT4B (protein arginine methyltransferase 4B): enables, IDA PMID:18660432; IBA; IEA
